Organism: Homo sapiens
Source: GTRD 20.06 (part 3 of 12)
Method: at least one ChIP-seq meta-cluster of the factor in the promoter, -1000 to +100 bp from the transcription start site

Bound genes, continued:
CCDC74BP1 CCDC77 CCDC78 CCDC8 CCDC80 CCDC81 CCDC82 CCDC83 CCDC85A CCDC85B CCDC85C CCDC86 CCDC86P2 CCDC87 CCDC88A CCDC88B CCDC88C CCDC88C-DT CCDC89 CCDC9 CCDC90B CCDC91 CCDC92 CCDC92B CCDC93
CCDC97 CCDC9B CCDST CCER1 CCER2 CCHCR1 CCK CCKBR CCL1 CCL14 CCL15 CCL16 CCL17 CCL18 CCL19 CCL2 CCL20 CCL21 CCL22 CCL23 CCL24 CCL25 CCL26 CCL27 CCL28
CCL3 CCL3-AS1 CCL3L3 CCL4 CCL4L2 CCL5 CCL5-AS1 CCL7 CCM2 CCM2L CCN1 CCN2 CCN3 CCN4 CCN5 CCNA1 CCNA2 CCNB1 CCNB1IP1 CCNB2 CCNB3 CCNC CCND1 CCND2 CCND2-AS1
CCND3 CCND3P1 CCNDBP1 CCNE1 CCNE2 CCNF CCNG1 CCNG1P1 CCNG2 CCNH CCNI CCNI2 CCNJ CCNJL CCNK CCNL1 CCNL2 CCNO CCNO-DT CCNP CCNQ CCNT1 CCNT2 CCNY CCNYL1
CCNYL2 CCNYL6 CCNYL7 CCP110 CCPG1 CCR1 CCR10 CCR12P CCR2 CCR3 CCR4 CCR5 CCR5AS CCR6 CCR7 CCRL2 CCS CCSAP CCSER1 CCSER2 CCT2 CCT3 CCT4 CCT5 CCT6A
CCT6B CCT6P1 CCT6P2 CCT6P3 CCT7 CCT8 CCT8P1 CCZ1 CCZ1B CCZ1P1 CD101 CD101-AS1 CD109 CD109-AS1 CD151 CD160 CD163 CD163L1 CD164 CD164L2 CD177 CD180 CD19 CD1C CD1E
CD200 CD200R1 CD200R1L CD207 CD209 CD22 CD226 CD24 CD244 CD247 CD248 CD27 CD27-AS1 CD274 CD276 CD28 CD2AP CD2BP2 CD300A CD300LB CD300LD CD300LF CD300LG CD302 CD320
CD33 CD34 CD36 CD37 CD38 CD3D CD3E CD3G CD4 CD40 CD44 CD44-DT CD46 CD46P1 CD47 CD48 CD5 CD52 CD53 CD55 CD58 CD59 CD5L CD6 CD63
CD63-AS1 CD68 CD69 CD7 CD70 CD72 CD74 CD79A CD79B CD80 CD81 CD81-AS1 CD82 CD82-AS1 CD83 CD83P1 CD84 CD86 CD8A CD8B CD8B2 CD9 CD93 CD96 CD99
CD99L2 CD99P1 CDA CDADC1 CDAN1 CDC123 CDC14A CDC14B CDC16 CDC20 CDC20-DT CDC20B CDC20P1 CDC23 CDC25A CDC25B CDC25C CDC26 CDC27 CDC34 CDC37 CDC37L1 CDC37L1-DT CDC40 CDC42
CDC42BPA CDC42BPB CDC42BPG CDC42EP1 CDC42EP2 CDC42EP3 CDC42EP4 CDC42EP5 CDC42SE1 CDC42SE2 CDC45 CDC50A CDC50B CDC5L CDC6 CDC7 CDC73 CDCA2 CDCA3 CDCA4 CDCA5 CDCA7 CDCA7L CDCA7P1 CDCA8
CDCP1 CDCP2 CDH1 CDH10 CDH11 CDH12 CDH13 CDH13-AS2 CDH15 CDH16 CDH17 CDH18 CDH18-AS1 CDH19 CDH2 CDH20 CDH22 CDH23 CDH23-AS1 CDH24 CDH26 CDH3 CDH3-AS1 CDH4 CDH4-AS1
CDH5 CDH6 CDH7 CDH8 CDHR1 CDHR2 CDHR3 CDHR4 CDHR5 CDIN1 CDIP1 CDIPT CDIPTOSP CDK1 CDK10 CDK11A CDK11B CDK12 CDK13 CDK14 CDK15 CDK16 CDK17 CDK18 CDK19
CDK2 CDK20 CDK2AP1 CDK2AP2 CDK3 CDK4 CDK5 CDK5R1 CDK5R2 CDK5RAP1 CDK5RAP2 CDK5RAP3 CDK6 CDK6-AS1 CDK7 CDK8 CDK9 CDKAL1 CDKL1 CDKL2 CDKL3 CDKL4 CDKL5 CDKN1A CDKN1B
CDKN1C CDKN2A CDKN2AIP CDKN2B CDKN2B-AS1 CDKN2C CDKN2D CDKN3 CDNF CDO1 CDON CDONP1 CDPF1 CDR2 CDR2-DT CDR2L CDRT15P3 CDRT8 CDS1 CDS2 CDSN CDT1 CDV3 CDX1 CDX2
CDYL CDYL-AS1 CDYL2 CEACAM1 CEACAM16 CEACAM16-AS1 CEACAM19 CEACAM20 CEACAM21 CEACAM22P CEACAM3 CEACAM4 CEACAM5 CEACAM7 CEACAM8 CEACAMP1 CEBPA CEBPA-DT CEBPB CEBPB-AS1 CEBPD CEBPE CEBPG CEBPZ CEBPZOS
CECR2 CECR3 CEL CELA2B CELA3A CELA3B CELF1 CELF2 CELF3 CELF4 CELF5 CELF6 CELP CELSR1 CELSR2 CELSR3 CEMIP CEMIP2 CEMP1 CENATAC CEND1 CENPA CENPB CENPBD1P CENPC
CENPCP1 CENPE CENPF CENPH CENPI CENPK CENPL CENPM CENPN CENPO CENPP CENPPP1 CENPQ CENPS CENPS-CORT CENPT CENPU CENPV CENPVL3 CENPW CENPX CEP104 CEP112 CEP120 CEP126
CEP128 CEP131 CEP135 CEP15 CEP152 CEP162 CEP164 CEP164P1 CEP170 CEP170B CEP19 CEP192 CEP192P1 CEP20 CEP250 CEP290 CEP295 CEP295NL CEP350 CEP41 CEP43 CEP44 CEP55 CEP57 CEP57L1
CEP63 CEP68 CEP70 CEP72 CEP76 CEP78 CEP83 CEP83-DT CEP85 CEP85L CEP89 CEP95 CEP97 CEPT1 CERCAM CERK CERKL CEROX1 CERS1 CERS2 CERS3 CERS4 CERS5 CERS6 CERS6-AS1
CERT1 CES1 CES2 CES3 CES4A CES5A CETN1 CETN2 CETN3 CETN3-AS1 CETP CFAP100 CFAP100-DT CFAP119 CFAP126 CFAP141 CFAP144 CFAP157 CFAP161 CFAP184 CFAP20 CFAP206 CFAP20DC CFAP20DC-AS1 CFAP210
CFAP221 CFAP251 CFAP263 CFAP276 CFAP298 CFAP298-TCP10L CFAP299 CFAP300 CFAP36 CFAP410 CFAP418 CFAP418-AS1 CFAP43 CFAP44 CFAP45 CFAP46 CFAP52 CFAP53 CFAP54 CFAP57 CFAP58 CFAP58-DT CFAP61 CFAP65 CFAP65-AS1
CFAP68 CFAP69 CFAP69P1 CFAP70 CFAP73 CFAP74 CFAP77 CFAP90 CFAP91 CFAP92 CFAP96 CFAP97 CFAP97D1 CFAP97D2 CFAP99 CFB CFD CFDP1 CFH CFHR3 CFHR5 CFL1 CFL1P1 CFL2 CFLAR
CFLAR-AS1 CFP CFTR CFTR-AS2 CGAS CGB1 CGB2 CGB7 CGGBP1 CGN CGNL1 CGREF1 CGRRF1 CH25H CHAC1 CHAC2 CHAD CHADL CHAF1A CHAF1B CHAMP1 CHAT CHCHD1 CHCHD10 CHCHD2
CHCHD2P1 CHCHD2P11 CHCHD2P5 CHCHD3 CHCHD4 CHCHD4P1 CHCHD4P5 CHCHD5 CHCHD6 CHCHD7 CHCT1 CHD1 CHD1L CHD2 CHD3 CHD4 CHD5 CHD6 CHD7 CHD8 CHD9 CHD9NB CHDH CHEK1 CHEK2
CHEK2P2 CHERP CHFR CHGA CHGB CHI3L1 CHI3L2 CHIA CHIC1 CHIC2 CHID1 CHILL1 CHIT1 CHKA CHKB CHKB-CPT1B CHKB-DT CHL1 CHLSN CHM CHML CHMP1A CHMP1B CHMP1B2P CHMP2A
CHMP2B CHMP3 CHMP3-AS1 CHMP4A CHMP4B CHMP4C CHMP5 CHMP6 CHMP7 CHN1 CHN2 CHODL CHORDC1 CHP1 CHP2 CHPF CHPF2 CHPT1 CHRAC1 CHRD CHRDL1 CHRDL2 CHRM1 CHRM1-AS1 CHRM2
CHRM3 CHRM3-AS1 CHRM3-AS2 CHRM4 CHRM5 CHRNA1 CHRNA2 CHRNA3 CHRNA4 CHRNA5 CHRNA6 CHRNA7 CHRNA9 CHRNB1 CHRNB2 CHRNB4 CHRND CHRNE CHRNG CHROMR CHST1 CHST10 CHST11 CHST12 CHST13
CHST14 CHST15 CHST2 CHST3 CHST5 CHST6 CHST7 CHST8 CHST9 CHSY1 CHSY3 CHTF18 CHTF8 CHTOP CHUK CHURC1 CHURC1-FNTB CIAO1 CIAO2A CIAO2B CIAO3 CIAPIN1 CIART CIB1 CIB2
CIB3 CIB4 CIBAR1 CIBAR1-DT CIBAR1P2 CIBAR2 CIC CICP12 CICP21 CICP28 CIDEA CIDEB CIDECP1 CIITA CILK1 CILP CILP2 CIMAP1B CIMAP1C CIMAP1D CIMAP2 CIMAP3 CIMIP1 CIMIP2A CIMIP2B
CIMIP2C CIMIP4 CIMIP5 CIMIP6 CINP CIP2A CIPC CIR1P3 CIRBP CIROZ CIRSR CISD1 CISD2 CISD3 CISH CISTR CIT CITED1 CITED2 CITED4 CIZ1 CKAP2 CKAP2-DT CKAP2L CKAP4
CKAP5 CKB CKLF CKLF-CMTM1 CKM CKMT2 CKMT2-AS1 CKS1B CKS2 CLASP1 CLASP2 CLASRP CLBA1 CLCA4 CLCC1 CLCF1 CLCN1 CLCN2 CLCN3 CLCN4 CLCN5 CLCN6 CLCN7 CLCNKA CLCNKB
CLDN1 CLDN10 CLDN10-AS1 CLDN11 CLDN12 CLDN14 CLDN14-AS1 CLDN15 CLDN16 CLDN18 CLDN19 CLDN2 CLDN23 CLDN3 CLDN4 CLDN5 CLDN6 CLDN7 CLDN8 CLDN9 CLDND1 CLDND1-AS1 CLDND2 CLEC10A CLEC11A
CLEC12A CLEC12B CLEC14A CLEC16A CLEC17A CLEC1A CLEC1B CLEC20A CLEC2A CLEC2B CLEC2D CLEC2L CLEC3B CLEC4A CLEC4C CLEC4D CLEC4E CLEC4G CLEC4GP1 CLEC4M CLEC4OP CLEC5A CLEC7A CLEC9A CLECL1P
CLGN CLHC1 CLIC1 CLIC3 CLIC4 CLIC5 CLIC6 CLINT1 CLIP1 CLIP2 CLIP3 CLIP4 CLK1 CLK2 CLK3 CLK4 CLLU1-AS1 CLMAT3 CLMB CLMN CLMP CLN3 CLN5 CLN6 CLN8
CLN8-AS1 CLNK CLNS1A CLOCK CLP1 CLPB CLPP CLPS CLPSL1 CLPSL2 CLPTM1 CLPTM1L CLPX CLRN1 CLSPN CLSTN1 CLSTN2 CLSTN3 CLTA CLTB CLTC CLTCL1 CLU CLUH CLUHP3
CLUHP5 CLUL1 CLVS1 CLVS2 CLXN CLYBL CMA1 CMAHP CMAS CMBL CMC1 CMC2 CMC4 CMIP CMKLR1 CMKLR2 CMPK1 CMPK1P2 CMPK2 CMTM1 CMTM2 CMTM3 CMTM4 CMTM5 CMTM6
CMTM7 CMTM8 CMTR1 CMTR2 CMYA5 CNBD1 CNBD2 CNBP CNDP1 CNDP2 CNEP1R1 CNFN CNGA1 CNGA3 CNGA4 CNGB1 CNIH1 CNIH2 CNIH3 CNIH3-AS2 CNIH4 CNKSR1 CNKSR2 CNKSR3 CNMD
CNN1 CNN2 CNN3 CNNM1 CNNM2 CNNM3 CNNM4 CNOT1 CNOT10 CNOT11 CNOT12 CNOT2 CNOT3 CNOT4 CNOT6 CNOT6L CNOT7 CNOT8 CNOT9 CNP CNPPD1 CNPY1 CNPY2 CNPY3 CNPY4
CNR1 CNR2 CNRIP1 CNST CNTD1 CNTFR CNTFR-AS1 CNTLN CNTN1 CNTN2 CNTN4 CNTN5 CNTN6 CNTNAP1 CNTNAP2 CNTNAP3B CNTNAP4 CNTNAP5 CNTNAP5-DT CNTRL CNTROB COA1 COA3 COA4 COA5
COA6 COA6-AS1 COA7 COA8 COASY COBL COBLL1 COCH COG1 COG2 COG3 COG4 COG5 COG6 COG7 COG8 COIL COL11A1 COL11A2 COL12A1 COL13A1 COL14A1 COL15A1 COL16A1 COL17A1
COL18A1 COL18A1-AS1 COL18A1-AS2 COL19A1 COL1A1 COL1A2 COL20A1 COL21A1 COL22A1 COL23A1 COL24A1 COL25A1 COL25A1-DT COL26A1 COL27A1 COL2A1 COL4A1 COL4A2 COL4A2-AS1 COL4A2-AS2 COL4A3 COL4A4 COL4A5 COL4A6 COL5A1
COL5A2 COL5A3 COL6A1 COL6A2 COL6A3 COL6A4P1 COL6A5 COL7A1 COL8A1 COL8A2 COL9A1 COL9A2 COL9A3 COLCA1 COLEC10 COLEC11 COLEC12 COLGALT1 COLGALT2 COLQ COMMD1 COMMD10 COMMD2 COMMD3 COMMD3-BMI1
COMMD4 COMMD5 COMMD5P1 COMMD6 COMMD6P1 COMMD7 COMMD8 COMMD9 COMP COMT COMTD1 COP1 COP1P1 COPA COPB1 COPB2 COPB2-DT COPE COPG1 COPG2 COPRS COPS2 COPS3 COPS3P1 COPS4
COPS5 COPS6 COPS7A COPS7B COPS8 COPS8-DT COPS9 COPZ1 COPZ2 COQ10A COQ10B COQ2 COQ3 COQ4 COQ5 COQ6 COQ7 COQ7-DT COQ8A COQ8B COQ9 CORIN CORO1A CORO1B CORO1C
CORO2A CORO2B CORO6 CORO7 CORO7-PAM16 CORT COSMOC COTL1 COX10 COX10-DT COX11 COX14 COX15 COX16 COX17 COX18 COX19 COX20 COX4I1 COX4I2 COX5A COX5B COX5BP2 COX6A1 COX6A1P7
COX6A2 COX6B1 COX6B2 COX6C COX6CP15 COX6CP18 COX6CP5 COX6CP7 COX7A1 COX7A2 COX7A2L COX7B COX7B2 COX7C COX7CP3 COX8A COX8C COX8CP1 COXFA4 COXFA4L2 COXFA4L3 COXFA4P4 CP CPA1 CPA3
CPA5 CPA6 CPAMD8 CPAMD8P1 CPAP CPB1 CPB2-AS1 CPD CPE CPEB1 CPEB1-AS1 CPEB2 CPEB2-DT CPEB3 CPEB4 CPED1 CPLANE1 CPLANE2 CPLX1 CPLX2 CPLX3 CPM CPN1 CPN2 CPNE1
CPNE2 CPNE3 CPNE4 CPNE5 CPNE6 CPNE7 CPNE8 CPNE9 CPOX CPPED1 CPQ CPS1 CPSF1 CPSF1P1 CPSF2 CPSF3 CPSF4 CPSF4L CPSF6 CPSF7 CPT1A CPT1B CPT1C CPT2 CPTP
CPVL CPVL-AS1 CPXCR1 CPXM1 CPXM2 CPZ CR1 CR1L CR2 CR392039.4 CR559946.1 CR559946.2 CR936218.2 CRABP1 CRABP2 CRACD CRACDL CRACR2A CRACR2B CRADD CRAMP1 CRAT CRAT37 CRB1 CRB2
CRB3 CRB3P1 CRBN CRCP CREB1 CREB3 CREB3L1 CREB3L2 CREB3L2-AS1 CREB3L3 CREB3L4 CREB5 CREBBP CREBL2 CREBRF CREBZF CREG1 CREG2 CRELD1 CRELD2 CREM CRHBP CRHR1 CRHR2 CRIM1
CRIM1-DT CRIP1 CRIP1P3 CRIP2 CRIP3 CRIPT CRIPTO CRISP2 CRISP3 CRISPLD1 CRISPLD2 CRK CRKL CRLF1 CRLF2 CRLF3 CRLS1 CRMP1 CRNKL1 CROCC CROCC2 CROCCP2 CROCCP3 CROT CRPPA
CRPPA-AS1 CRTAC1 CRTAM CRTAP CRTC1 CRTC2 CRTC3 CRTC3-AS1 CRY1 CRY2 CRYAB CRYBA1 CRYBA2 CRYBA4 CRYBB1 CRYBB2 CRYBB2P1 CRYBB3 CRYBG1 CRYBG2 CRYBG3 CRYGD CRYGEP CRYGN CRYGS
CRYL1 CRYM CRYZ CRYZL1 CRYZL2P CRYZL2P-SEC16B CS CSAD CSAG1 CSAG4 CSDC2 CSDE1 CSE1L CSE1L-DT CSF1 CSF1R CSF2 CSF2RA CSF2RB CSF2RBP1 CSF3 CSF3R CSGALNACT1 CSGALNACT1-AS1 CSGALNACT2
CSGALNACT2-DT CSH1 CSHL1 CSK CSKMT CSMD1 CSMD2 CSMD3 CSN1S2AP CSNK1A1 CSNK1A1L CSNK1A1P1 CSNK1D CSNK1E CSNK1G1 CSNK1G2 CSNK1G2-AS1 CSNK1G3 CSNK2A1 CSNK2A2 CSNK2A2IP CSNK2B CSP2 CSPG4 CSPG4BP
CSPG4P13 CSPG5 CSPP1 CSRNP1 CSRNP2 CSRNP3 CSRP1 CSRP1-AS1 CSRP2 CSRP3 CST13P CST2 CST3 CST7 CST9 CST9LP2 CSTA CSTB CSTBP1 CSTF1 CSTF2 CSTF2T CSTF3 CSTF3-DT CSTP2
CSTPP1 CT45A1 CT45A11P CT47C1 CT62 CT66 CT70 CT75 CT83 CTAG2 CTAGE1 CTAGE10P CTAGE11P CTAGE12P CTAGE13P CTAGE14P CTAGE16P CTAGE3P CTAGE7P CTB-30L5.1 CTBP1 CTBP1-AS CTBP1-DT CTBP2 CTBP2P4
CTBP2P7 CTBS CTC1 CTCF CTCFL CTDNEP1 CTDP1 CTDP1-DT CTDSP1 CTDSP2 CTDSPL CTDSPL2 CTF1 CTF2P CTH CTHRC1 CTIF CTLA4 CTNNA1 CTNNA1-AS1 CTNNA2 CTNNAL1 CTNNB1 CTNNBIP1 CTNNBL1
CTNND1 CTNND2 CTNS CTPS1 CTPS2 CTR9 CTRB1 CTRB2 CTRC CTRL CTSA CTSB CTSC CTSD CTSE CTSF CTSG CTSH CTSK CTSL CTSL3P CTSO CTSS CTSV CTSW
CTSZ CTTN CTTNBP2 CTTNBP2NL CTU1 CTU2 CTXN1 CTXN2 CTXN3 CTXND1 CTXND2 CU104787.1 CUBN CUEDC1 CUEDC2 CUL1 CUL2 CUL3 CUL4A CUL4B CUL5 CUL7 CUL9 CUTA CUTALP
CUTC CUX1 CUX2 CUZD1 CWC15 CWC22 CWC25 CWC27 CWF19L1 CWF19L2 CWH43 CX3CL1 CX3CR1 CXADR CXCL1 CXCL11 CXCL12 CXCL13 CXCL14 CXCL16 CXCL2 CXCL3 CXCL5 CXCL6 CXCL8
CXCR1 CXCR2 CXCR3 CXCR4 CXCR5 CXCR6 CXorf38 CXorf49C CXorf58 CXXC1 CXXC1P1 CXXC4 CXXC4-AS1 CXXC5 CXXC5-AS1 CYB561 CYB561A3 CYB561D1 CYB561D2 CYB5A CYB5B CYB5D1 CYB5D2 CYB5R1 CYB5R2
CYB5R3 CYB5R4 CYB5R5 CYBA CYBC1 CYBRD1 CYC1 CYCS CYCSP56 CYFIP1 CYFIP2 CYGB CYKILR CYLD CYLD-AS1 CYMP CYMP-AS1 CYP11A1 CYP11B1 CYP11B2 CYP17A1 CYP17A1-AS1 CYP19A1 CYP1A1 CYP1B1
CYP1B1-AS1 CYP20A1 CYP21A1P CYP21A2 CYP24A1 CYP26A1 CYP26B1 CYP26C1 CYP27A1 CYP27B1 CYP27C1 CYP2A7 CYP2AB1P CYP2B7P CYP2C61P CYP2C8 CYP2D6 CYP2D8P CYP2E1 CYP2F1 CYP2J2 CYP2R1 CYP2S1 CYP2T1P CYP2T3P
CYP2U1 CYP2U1-AS1 CYP2W1 CYP39A1 CYP3A43 CYP3A5 CYP3A51P CYP3A7 CYP46A1 CYP4A11 CYP4A43P CYP4B1 CYP4F11 CYP4F12 CYP4F2 CYP4F22 CYP4F26P CYP4F3 CYP4F36P CYP4F8 CYP4V2 CYP4X1 CYP51A1 CYP51A1-AS1 CYP7B1
CYP8B1 CYREN CYRIA CYRIB CYS1 CYSLTR1 CYSLTR2 CYSRT1 CYSTM1 CYTH1 CYTH2 CYTH3 CYTH4 CYTIP CYTL1 CYTOR CYYR1 CYYR1-AS1 CZIB CZIB-DT D21S2088E D2HGDH DAAM1 DAAM2 DAB1
DAB1-AS1 DAB2 DAB2IP DACH1 DACH2 DACT1 DACT2 DACT3 DACT3-AS1 DAD1 DAG1 DAGLA DAGLB DALRD3 DANCR DAND5 DAO DAOA DAP DAP-DT DAP3 DAPK1 DAPK2 DAPK3 DAPL1
DAPP1 DARS1 DARS1-AS1 DARS2 DAW1 DAXX DAZAP1 DAZAP2 DAZL DBF4 DBF4B DBH DBH-AS1 DBI DBIL5P DBN1 DBNDD1 DBNDD2 DBNL DBP DBR1 DBT DBX1 DBX2 DCAF1
DCAF11 DCAF12 DCAF12L1 DCAF12L2 DCAF13 DCAF15 DCAF16 DCAF17 DCAF4 DCAF4L1 DCAF5 DCAF6 DCAF7 DCAF8 DCAF8-DT DCAKD DCBLD1 DCBLD2 DCC DCDC1 DCDC2 DCDC2B DCDC2C DCHS1 DCHS2
DCK DCLK1 DCLK2 DCLK3 DCLRE1A DCLRE1B DCLRE1C DCN DCP1A DCP1B DCP2 DCPH1 DCPS DCST1 DCST2 DCSTAMP DCTD DCTN1 DCTN2 DCTN3 DCTN4 DCTN5 DCTN6 DCTN6-DT DCTPP1
DCUN1D1 DCUN1D2 DCUN1D3 DCUN1D4 DCUN1D5 DCXR DCXR-DT DDA1 DDAH1 DDAH2 DDB1 DDB2 DDC DDHD1 DDHD1-DT DDHD2 DDI1 DDI2 DDIAS DDIT3 DDIT4 DDIT4-AS1 DDIT4L DDIT4L-AS1 DDN
DDN-AS1 DDO DDOST DDR1 DDR2 DDRGK1 DDX1 DDX10 DDX10P1 DDX10P2 DDX11 DDX11-AS1 DDX11L10 DDX11L17 DDX11L2 DDX11L5 DDX17 DDX18 DDX18P3 DDX19A DDX19A-DT DDX19B DDX20 DDX21 DDX23
DDX24 DDX25 DDX27 DDX28 DDX31 DDX39A DDX39B DDX39B-AS1 DDX3X DDX3Y DDX4 DDX41 DDX42 DDX43 DDX43P3 DDX46 DDX47 DDX49 DDX5 DDX50 DDX51 DDX52 DDX54 DDX55 DDX56
DDX59 DDX59-AS1 DDX6 DDX60 DDX60L DEAF1 DECR1 DECR2 DEDD DEDD2 DEF6 DEF8 DEFA11P DEFB1 DEFB108B DEFB121 DEFB122 DEFB124 DEFB126 DEFB127 DEFB129 DEFB130C DEFB130D DEFB132 DEFB134
DEFB136 DEGS1 DEGS2 DEK DELE1 DEMA1 DENND10 DENND11 DENND1A DENND1B DENND1C DENND2A DENND2B DENND2C DENND2D DENND3 DENND3-AS1 DENND4A DENND4B DENND4C DENND5A DENND5B DENND5B-AS1 DENND6A DENND6A-DT
DENND6B DENR DEPDC1 DEPDC1-AS1 DEPDC1B DEPDC4 DEPDC5 DEPDC7 DEPP1 DEPTOR DERA DERL1 DERL2 DERL3 DES DESI1 DESI2 DET1 DEUP1 DEXI DFFA DFFB DGAT1 DGAT2 DGAT2-DT
DGAT2L6 DGAT2L7P DGCR10 DGCR11 DGCR2 DGCR5 DGCR5-1 DGCR6L DGCR8 DGKA DGKB DGKD DGKE DGKG DGKH DGKI DGKK DGKQ DGKZ DGKZP1 DGLUCY DGUOK DGUOK-AS1 DHCR24 DHCR7
DHCR7-DT DHDDS DHDH DHFR DHFR2 DHH DHH-AS1 DHODH DHPS DHRS1 DHRS11 DHRS12 DHRS13 DHRS2 DHRS3 DHRS4 DHRS4-AS1 DHRS4L1 DHRS4L2 DHRS7 DHRS7B DHRS9 DHTKD1 DHX15 DHX16
DHX29 DHX30 DHX32 DHX33 DHX34 DHX35 DHX36 DHX37 DHX38 DHX40 DHX57 DHX58 DHX8 DHX9 DIABLO DIAPH1 DIAPH1-AS1 DIAPH2 DIAPH2-AS1 DIAPH3 DIAPH3-AS1 DICER1 DICER1-AS1 DIDO1 DIMT1
DIMT1P1 DIO2 DIO3 DIO3OS DIP2A DIP2B DIP2C DIP2C-AS1 DIP2C-AS2 DIPK1A DIPK1B DIPK1C DIPK2A DIPK2B DIRAS1 DIRAS2 DIRAS3 DIRC3 DIS3 DIS3L DIS3L-AS1 DIS3L2 DISC1 DISP1 DISP2
DISP3 DIXDC1 DKC1 DKFZP434A062 DKK1 DKK2 DKK2-AS2 DKK3 DKK4 DKKL1 DLAT DLC1 DLD DLEC1 DLEU1-AS1 DLEU2 DLG1 DLG1-AS1 DLG2 DLG3 DLG3-AS1 DLG4 DLG5 DLGAP1 DLGAP1-AS3
DLGAP1-AS6 DLGAP2 DLGAP2-AS1 DLGAP3 DLGAP4 DLGAP4-AS1 DLGAP5 DLK1 DLK2 DLL1 DLL3 DLL4 DLST DLX1 DLX2 DLX2-DT DLX3 DLX4 DLX5 DLX6 DMAC2 DMAC2L DMAP1 DMBT1 DMBT1L1
DMBX1 DMC1 DMD DMGDH DMKN DMP1 DMP1-AS1 DMPK DMRT1 DMRT2 DMRT3 DMRTA1 DMRTA2 DMRTB1 DMRTC2 DMTF1 DMTF1-AS1 DMTN DMWD DMXL1 DMXL2 DNA2 DNAAF1 DNAAF10 DNAAF11
DNAAF19 DNAAF2 DNAAF3 DNAAF3-AS1 DNAAF4 DNAAF4-CCPG1 DNAAF5 DNAAF6 DNAAF8 DNAAF9 DNAH1 DNAH10 DNAH11 DNAH12 DNAH14 DNAH17 DNAH2 DNAH3 DNAH5 DNAH6 DNAH7 DNAH8 DNAH9 DNAI1 DNAI2
DNAI3 DNAI4 DNAI7 DNAJA1 DNAJA2 DNAJA2-DT DNAJA3 DNAJA4 DNAJA4-DT DNAJB1 DNAJB11 DNAJB12 DNAJB13 DNAJB14 DNAJB2 DNAJB3 DNAJB4 DNAJB5 DNAJB5-DT DNAJB6 DNAJB6P1 DNAJB6P5 DNAJB8-AS1 DNAJB9 DNAJC1
DNAJC10 DNAJC11 DNAJC12 DNAJC13 DNAJC14 DNAJC16 DNAJC17 DNAJC18 DNAJC19 DNAJC19P2 DNAJC2 DNAJC21 DNAJC22 DNAJC24 DNAJC25 DNAJC25-GNG10 DNAJC27 DNAJC27-AS1 DNAJC28 DNAJC3 DNAJC3-DT DNAJC30 DNAJC4 DNAJC5 DNAJC5B
DNAJC5G DNAJC6 DNAJC7 DNAJC8 DNAJC9 DNAJC9-AS1 DNAL1 DNAL4 DNALI1 DNASE1 DNASE1L1 DNASE1L2 DNASE1L3 DNASE2 DNASE2B DND1 DNER DNHD1 DNLZ DNM1 DNM1L DNM1P33 DNM1P46 DNM1P47 DNM2
DNM3 DNMBP DNMBP-AS1 DNMT1 DNMT3A DNMT3B DNMT3L DNPEP DNPEP-AS1 DNPH1 DNTT DNTTIP1 DNTTIP2 DOC2A DOC2B DOCK1 DOCK10 DOCK11 DOCK11P1 DOCK2 DOCK3 DOCK4 DOCK5 DOCK6 DOCK7
DOCK7-DT DOCK8 DOCK8-AS1 DOCK9 DOHH DOK1 DOK2 DOK3 DOK4 DOK5 DOK6 DOK7 DOLK DOLPP1 DONSON DOP1A DOP1B DORIP1 DOT1L DOT1L-AS1 DPAGT1 DPCD DPEP1 DPEP2 DPEP3
DPF1 DPF2 DPF3 DPH1 DPH2 DPH3 DPH3P2 DPH5 DPH5-DT DPH6 DPH6-DT DPH7 DPM1 DPM2 DPM3 DPP10 DPP10-AS1 DPP3 DPP4 DPP6 DPP7 DPP8 DPP9 DPP9-AS1 DPPA2
DPPA3P12 DPPA3P6 DPPA4P2 DPPA5 DPRX DPRXP4 DPY19L1 DPY19L2 DPY19L2P1 DPY19L2P2 DPY19L2P3 DPY19L2P4 DPY19L2P5 DPY19L3 DPY19L3-DT DPY19L4 DPY19L4P1 DPY19L4P2 DPY30 DPYD DPYD-AS1 DPYD-AS2 DPYS DPYSL2 DPYSL3
DPYSL4 DPYSL5 DQX1 DR1 DRAM1 DRAM2 DRAP1 DRAXIN DRC1 DRC10 DRC11 DRC11L DRC12 DRC2 DRC3 DRC4 DRC5 DRC7 DRC8 DRC9 DRD1 DRD2 DRD3 DRD4 DRD5
DRG1 DRG2 DRGX DRICH1 DROSHA DRP2 DSC1 DSC2 DSC3 DSCAM DSCAML1 DSCC1 DSCR10 DSCR4 DSCR8 DSCR9 DSE DSEL DSEL-AS1 DSG2 DSN1 DSP DSP-AS1 DST DSTN
DSTNP2 DSTNP3 DSTYK DTD1 DTD2 DTHD1 DTL DTNA DTNA-AS1 DTNB DTNBP1 DTWD1 DTWD1P1 DTWD2 DTX1 DTX2 DTX2P1-UPK3BP1-PMS2P11 DTX3 DTX3L DTX4 DTYMK DUBR DUOX1 DUOX2 DUOXA1
DUOXA2 DUS1L DUS2 DUS3L DUS4L DUSP1 DUSP10 DUSP11 DUSP12 DUSP13B DUSP14 DUSP15 DUSP16 DUSP18 DUSP19 DUSP2 DUSP22 DUSP23 DUSP26 DUSP28 DUSP3 DUSP4 DUSP5 DUSP6 DUSP7
DUSP8 DUSP9 DUT DUT-AS1 DUTP6 DUX4L16 DUX4L17 DUX4L18 DUX4L19 DUX4L26 DUX4L33 DUX4L34 DUX4L47 DVL1 DVL2 DVL3 DXO DYDC1 DYDC2 DYM DYM-AS1 DYNAP DYNC1H1 DYNC1I1 DYNC1I2
DYNC1LI1 DYNC1LI2 DYNC1LI2-DT DYNC2H1 DYNC2I1 DYNC2I2 DYNC2LI1 DYNLL1 DYNLL2 DYNLL2-DT DYNLRB1 DYNLRB2 DYNLT1 DYNLT2 DYNLT2B DYNLT3 DYNLT4 DYNLT5 DYRK1A DYRK1B DYRK2 DYRK3 DYRK3-AS1 DYRK4 DYSF
DZANK1 DZIP1 DZIP1L DZIP3 E2F1 E2F2 E2F3 E2F4 E2F5 E2F6 E2F7 E2F8 E4F1 EAF1 EAF2 EAPP EARS2 EBAG9 EBAG9P1 EBF1 EBF2 EBF3 EBF4 EBI3 EBLN3P
EBNA1BP2 EBP EBPL ECD ECE1 ECE2 ECEL1 ECEL1P2 ECH1 ECHDC1 ECHDC2 ECHDC3 ECHS1 ECI1 ECI2 ECI2-DT ECM1 ECM2 ECPAS ECRG4 ECSCR ECSIT ECT2 ECT2L EDA
EDA2R EDAR EDARADD EDC3 EDC4 EDDM13 EDEM1 EDEM2 EDEM3 EDF1 EDIL3 EDIL3-DT EDN1 EDN2 EDN3 EDNRA EDNRB EDRF1 EDRF1-DT EEA1 EED EEF1A1 EEF1A1P10 EEF1A1P17 EEF1A1P2
EEF1A1P20 EEF1A1P21 EEF1A1P23 EEF1A1P36 EEF1A1P45 EEF1A2 EEF1AKMT1 EEF1AKMT2 EEF1AKMT3 EEF1B2 EEF1D EEF1E1 EEF1G EEF2 EEF2K EEF2KMT EEFSEC EEIG1 EEIG2 EEPD1 EFCAB10 EFCAB11 EFCAB12 EFCAB13 EFCAB14
EFCAB14-AS1 EFCAB5 EFCAB6 EFCAB6-DT EFCAB7 EFCAB9 EFCC1 EFEMP1 EFEMP2 EFHB EFHC1 EFHC2 EFHD1 EFHD2 EFL1 EFNA1 EFNA2 EFNA3 EFNA4 EFNA4-EFNA3 EFNA5 EFNB1 EFNB2 EFNB3 EFR3A
EFR3B EFS EFTUD2 EGF EGFL6 EGFL7 EGFL8 EGFLAM EGFLAM-AS1 EGFLAM-AS2 EGFLAM-AS4 EGFLAM-AS5 EGFR EGILA EGLN1 EGLN2 EGLN3 EGOT EGR1 EGR2 EGR3 EGR4 EHBP1 EHBP1-AS1 EHBP1L1
EHD1 EHD2 EHD3 EHD4 EHD4-AS1 EHF EHHADH EHMT1 EHMT2 EHMT2-AS1 EI24 EI24P1 EI24P6 EID1 EID2 EID2B EID3 EIF1 EIF1AD EIF1AX EIF1AX-AS1 EIF1AY EIF1B EIF2A EIF2AK1
EIF2AK2 EIF2AK3 EIF2AK3-AS1 EIF2AK3-DT EIF2AK4 EIF2B1 EIF2B2 EIF2B3 EIF2B4 EIF2B5 EIF2D EIF2S1 EIF2S2 EIF2S3 EIF2S3B EIF3A EIF3B EIF3D EIF3E EIF3F EIF3FP3 EIF3G EIF3H EIF3I EIF3IP2
EIF3J EIF3J-DT EIF3K EIF3KP1 EIF3L EIF3M EIF4A1 EIF4A1P7 EIF4A2 EIF4A3 EIF4B EIF4E EIF4E1B EIF4E2 EIF4E3 EIF4EBP1 EIF4EBP2 EIF4EBP3 EIF4ENIF1 EIF4G1 EIF4G2 EIF4G3 EIF4H EIF5 EIF5A
EIF5A2 EIF5AP2 EIF5B EIF6 EIPR1 ELAC1 ELAC2 ELANE ELAPOR1 ELAPOR2 ELAVL1 ELAVL2 ELAVL3 ELAVL4 ELF1 ELF2 ELF3 ELF4 ELF5 ELFN1 ELFN1-AS1 ELFN2 ELK1 ELK1P1 ELK3
ELK4 ELL ELL2 ELL3 ELMO1 ELMO2 ELMO2P1 ELMO3 ELMOD1 ELMOD2 ELMOD3 ELN ELN-AS1 ELOA ELOA-AS1 ELOA2 ELOA3D ELOAP1 ELOB ELOBP1 ELOBP2 ELOC ELOF1 ELOVL1 ELOVL2
ELOVL2-AS1 ELOVL3 ELOVL4 ELOVL5 ELOVL6 ELOVL7 ELP1 ELP2 ELP3 ELP4 ELP5 ELP6 ELSPBP1 EMB EMBP1 EMC1 EMC1-AS1 EMC10 EMC2 EMC3 EMC4 EMC6 EMC7 EMC8 EMC9
EMCN EMD EME1 EME2 EMG1 EMG1-1 EMID1 EMILIN1 EMILIN2 EMILIN3 EML1 EML2 EML2-AS1 EML3 EML4 EML4-AS1 EML5 EML6 EMP1 EMP2 EMP3 EMSY EMSY-DT EMX1 EMX2
EMX2OS EN1 EN2 EN2-DT ENAH ENC1 ENDOD1 ENDOG ENDOU ENDOV ENG ENGASE ENHO ENKD1 ENKUR ENO1 ENO1-AS1 ENO1P1 ENO2 ENO3 ENO4 ENOPH1 ENOSF1 ENOX1 ENOX2
ENPP1 ENPP2 ENPP3 ENPP4 ENPP5 ENPP6 ENPP7 ENPP7P10 ENPP7P14 ENPP7P4 ENSA ENSAP1 ENSG00000004866 ENSG00000063587 ENSG00000064489 ENSG00000069712 ENSG00000093100 ENSG00000100101 ENSG00000103200 ENSG00000103472 ENSG00000105694 ENSG00000105793 ENSG00000105889 ENSG00000105988 ENSG00000106540
ENSG00000111671 ENSG00000111780 ENSG00000111850 ENSG00000112541 ENSG00000115239 ENSG00000115934 ENSG00000116957 ENSG00000118976 ENSG00000119812 ENSG00000120341 ENSG00000120709 ENSG00000122043 ENSG00000122872 ENSG00000123009 ENSG00000124224 ENSG00000124593 ENSG00000125514 ENSG00000125695 ENSG00000126861 ENSG00000128438 ENSG00000128692 ENSG00000130201 ENSG00000130703 ENSG00000131152 ENSG00000132204
ENSG00000133808 ENSG00000133961 ENSG00000136315 ENSG00000137843 ENSG00000139323 ENSG00000139656 ENSG00000140650 ENSG00000141858 ENSG00000141979 ENSG00000142539 ENSG00000144455 ENSG00000144785 ENSG00000145075 ENSG00000145391 ENSG00000145979 ENSG00000146147 ENSG00000146521 ENSG00000148362 ENSG00000149557 ENSG00000150076 ENSG00000150526 ENSG00000151067 ENSG00000151327 ENSG00000151611 ENSG00000152926
ENSG00000154874 ENSG00000155070 ENSG00000156273 ENSG00000157021 ENSG00000157306 ENSG00000158169 ENSG00000158747 ENSG00000159216 ENSG00000159239 ENSG00000159247 ENSG00000159712 ENSG00000162685 ENSG00000162840 ENSG00000163156 ENSG00000163602 ENSG00000164053 ENSG00000164393 ENSG00000164616 ENSG00000165121 ENSG00000166104 ENSG00000166272 ENSG00000166848 ENSG00000166984 ENSG00000167459 ENSG00000167774
ENSG00000167807 ENSG00000168852 ENSG00000169075 ENSG00000169084 ENSG00000169093 ENSG00000169253 ENSG00000170089 ENSG00000170919 ENSG00000171570 ENSG00000171714 ENSG00000172014 ENSG00000172186 ENSG00000172971 ENSG00000172974 ENSG00000173366 ENSG00000173867 ENSG00000174028 ENSG00000174403 ENSG00000174678 ENSG00000174680 ENSG00000174840 ENSG00000174977 ENSG00000175170 ENSG00000175741 ENSG00000175779
ENSG00000175841 ENSG00000176007 ENSG00000176043 ENSG00000176124 ENSG00000176183 ENSG00000176222 ENSG00000176243 ENSG00000176378 ENSG00000176510 ENSG00000176654 ENSG00000176659 ENSG00000176700 ENSG00000176882 ENSG00000176912 ENSG00000176933 ENSG00000176998 ENSG00000177173 ENSG00000177337 ENSG00000177418 ENSG00000177447 ENSG00000177738 ENSG00000177776 ENSG00000177822 ENSG00000177855 ENSG00000178081
ENSG00000178082 ENSG00000178130 ENSG00000178146 ENSG00000178457 ENSG00000178458 ENSG00000178636 ENSG00000178660 ENSG00000178836 ENSG00000178882 ENSG00000179038 ENSG00000179082 ENSG00000179101 ENSG00000179141 ENSG00000179277 ENSG00000179342 ENSG00000179362 ENSG00000179420 ENSG00000179899 ENSG00000179967 ENSG00000180015 ENSG00000180071 ENSG00000180105 ENSG00000180221 ENSG00000180385 ENSG00000180610
ENSG00000180663 ENSG00000180867 ENSG00000181097 ENSG00000181101 ENSG00000181135 ENSG00000181222 ENSG00000181227 ENSG00000181355 ENSG00000181511 ENSG00000181741 ENSG00000181977 ENSG00000182000 ENSG00000182057 ENSG00000182109 ENSG00000182257 ENSG00000182347 ENSG00000182351 ENSG00000182621 ENSG00000182625 ENSG00000182814 ENSG00000182912 ENSG00000183055 ENSG00000183122 ENSG00000183308 ENSG00000183514
ENSG00000183586 ENSG00000183674 ENSG00000183688 ENSG00000183929 ENSG00000183981 ENSG00000184012 ENSG00000184068 ENSG00000184220 ENSG00000184303 ENSG00000184414 ENSG00000184523 ENSG00000185168 ENSG00000185221 ENSG00000185607 ENSG00000185638 ENSG00000185960 ENSG00000186047 ENSG00000186152 ENSG00000186184 ENSG00000186301 ENSG00000186369 ENSG00000186448 ENSG00000186493 ENSG00000186543 ENSG00000186676
ENSG00000186743 ENSG00000186854 ENSG00000186940 ENSG00000187534 ENSG00000187653 ENSG00000187695 ENSG00000187812 ENSG00000187952 ENSG00000187999 ENSG00000188002 ENSG00000188086 ENSG00000188185 ENSG00000188223 ENSG00000188280 ENSG00000188365 ENSG00000188459 ENSG00000188460 ENSG00000188477 ENSG00000188646 ENSG00000188707 ENSG00000188850 ENSG00000196096 ENSG00000196242 ENSG00000196266 ENSG00000196295
ENSG00000196301 ENSG00000196593 ENSG00000196605 ENSG00000196741 ENSG00000196826 ENSG00000196951 ENSG00000197099 ENSG00000197182 ENSG00000197214 ENSG00000197536 ENSG00000197582 ENSG00000197670 ENSG00000197692 ENSG00000197744 ENSG00000197912 ENSG00000197943 ENSG00000198106 ENSG00000198134 ENSG00000198211 ENSG00000198277 ENSG00000198454 ENSG00000198526 ENSG00000198555 ENSG00000198788 ENSG00000198923
ENSG00000198948 ENSG00000199415 ENSG00000199523 ENSG00000199640 ENSG00000199883 ENSG00000199927 ENSG00000199975 ENSG00000200084 ENSG00000200198 ENSG00000200243 ENSG00000200312 ENSG00000200570 ENSG00000200783 ENSG00000200867 ENSG00000201010 ENSG00000201384 ENSG00000201428 ENSG00000201510 ENSG00000201533 ENSG00000201581 ENSG00000201628 ENSG00000201640 ENSG00000202360 ENSG00000203307 ENSG00000203321
ENSG00000203363 ENSG00000203387 ENSG00000203395 ENSG00000203397 ENSG00000203414 ENSG00000203416 ENSG00000203435 ENSG00000203441 ENSG00000203462 ENSG00000203497 ENSG00000203546 ENSG00000203616 ENSG00000203706 ENSG00000203709 ENSG00000203761 ENSG00000203804 ENSG00000204003 ENSG00000204011 ENSG00000204053 ENSG00000204055 ENSG00000204060 ENSG00000204121 ENSG00000204183 ENSG00000204188 ENSG00000204253
ENSG00000204352 ENSG00000204365 ENSG00000204403 ENSG00000204422 ENSG00000204429 ENSG00000204434 ENSG00000204528 ENSG00000204529 ENSG00000204584 ENSG00000204685 ENSG00000204709 ENSG00000204791 ENSG00000204860 ENSG00000204872 ENSG00000204894 ENSG00000204933 ENSG00000205018 ENSG00000205360 ENSG00000205361 ENSG00000205414 ENSG00000205424 ENSG00000205433 ENSG00000205452 ENSG00000205488 ENSG00000205534
ENSG00000205579 ENSG00000205596 ENSG00000205622 ENSG00000205716 ENSG00000205794 ENSG00000205971 ENSG00000206090 ENSG00000206120 ENSG00000206144 ENSG00000206145 ENSG00000206168 ENSG00000206417 ENSG00000206549 ENSG00000206828 ENSG00000211643 ENSG00000211674 ENSG00000211678 ENSG00000211683 ENSG00000211808 ENSG00000212051 ENSG00000212127 ENSG00000212789 ENSG00000212961 ENSG00000212978 ENSG00000213003
ENSG00000213016 ENSG00000213018 ENSG00000213028 ENSG00000213032 ENSG00000213036 ENSG00000213045 ENSG00000213060 ENSG00000213061 ENSG00000213069 ENSG00000213073 ENSG00000213076 ENSG00000213078 ENSG00000213080 ENSG00000213082 ENSG00000213104 ENSG00000213118 ENSG00000213120 ENSG00000213126 ENSG00000213131 ENSG00000213133 ENSG00000213137 ENSG00000213148 ENSG00000213149 ENSG00000213153 ENSG00000213159
ENSG00000213160 ENSG00000213177 ENSG00000213184 ENSG00000213187 ENSG00000213197 ENSG00000213201 ENSG00000213204 ENSG00000213205 ENSG00000213216 ENSG00000213228 ENSG00000213232 ENSG00000213234 ENSG00000213239 ENSG00000213247 ENSG00000213262 ENSG00000213264 ENSG00000213279 ENSG00000213297 ENSG00000213300 ENSG00000213331 ENSG00000213332 ENSG00000213355 ENSG00000213362 ENSG00000213368 ENSG00000213376
ENSG00000213383 ENSG00000213386 ENSG00000213400 ENSG00000213409 ENSG00000213434 ENSG00000213438 ENSG00000213452 ENSG00000213453 ENSG00000213467 ENSG00000213509 ENSG00000213513 ENSG00000213522 ENSG00000213530 ENSG00000213539 ENSG00000213549 ENSG00000213558 ENSG00000213560 ENSG00000213561 ENSG00000213569 ENSG00000213579 ENSG00000213590 ENSG00000213592 ENSG00000213594 ENSG00000213608 ENSG00000213612

Factor: ERG (ETS transcription factor ERG)
